Organism: Aspergillus nidulans FGSC A4
Source: Gene Ontology annotations
Aspect: biological process
Evidence codes: IEA electronic annotation

Genes annotated directly (1):
- cwh41 (mannosyl-oligosaccharide glucosidase): involved in, IEA

GO term: endoplasmic reticulum N-glycan trimming
The trimming, in the ER, of the protein newly attached N-glycan by glucosidases and mannosidases to produce high mannose-type N-glycans.
Identifier: GO:0140277
Synonyms: ER N-glycan trimming
Parent terms: is a N-glycan processing
